cell adhesion receptor activity
Bos taurus, Gene Ontology annotations

The binding by a cell-adhesion protein on the cell surface to an extracellular matrix component, to mediate adhesion of the cell to the external substrate or to another cell and to initiate intracellular signaling. Cell adhesion receptors include integrins and cadherins.

Identifier: GO:0004895
Parent terms: is a signaling receptor activity; is a cell adhesion mediator activity
Aspect: molecular function
Evidence codes: IEA electronic annotation

Genes annotated directly (3):
- ITGAD (integrin subunit alpha D): contributes to, IEA
- ITGAL (integrin subunit alpha L): contributes to, IEA
- ITGAM (integrin subunit alpha M): contributes to, IEA
